Organism: Rattus norvegicus
Source: Gene Ontology annotations
Aspect: molecular function
Evidence codes: IBA biological aspect of ancestor; IDA direct assay; IEA electronic annotation; ISO sequence orthology; ISS sequence or structural similarity

Genes annotated directly (2):
- Tmem86b (transmembrane protein 86B): enables, IDA PMID:21515882; IEA; ISS; IBA; 1 more
- Tmem86a (transmembrane protein 86A): enables, IEA; ISO

GO term: alkenylglycerophosphocholine hydrolase activity
Catalysis of the reaction: H2O + 1-(1-alkenyl)-sn-glycero-3-phosphocholine = L-1-glycero-3-phosphocholine + an aldehyde.
Identifier: GO:0047408
Parent terms: is a ether hydrolase activity
